# cdkal1

Organism: Homo sapiens
Source: Harmonizome dataset GeneRIF Biological Term Annotations
Set type: biological term
Association: gene-biological term associations from literature-supported statements describing functions of genes
Measurement: association by literature curation

CDK5 regulatory subunit associated protein 1-like 1. The protein encoded by this gene is a member of the methylthiotransferase family. The function of this gene is not known. Genome-wide association studies have linked single nucleotide polymorphisms in an intron of this gene with susceptibilty to type 2 diabetes. [provided by RefSeq, May 2010] (NCBI Entrez Gene Database, 54901)

Genes (22):
ADAM33, ADCY5, CAMK1D, CDKAL1, CDKN2A, CDKN2B, FTO, GCK, HHEX, IDE, IGF2BP2, IGFBP2, KCNJ11, KCNQ1, KIF11, MTNR1B, PPARG, PTPN22, SLC30A8, SRR, TCF7L2, VEGFA
